Organism: Homo sapiens
Source: Enrichr library BioPlex 2017
Set type: proteins that physically interact with the named protein or belong to its complex
Resource: http://bioplex.hms.harvard.edu/

Genes (23):
RTN1, LPAR6, HTR3E, ATP1B3, RTN4, S1PR2, SLC22A9, UPK1A, FPR2, TACR1, TSPAN2, SLC6A5, EVI2A, TMEM128, RETREG3, P2RY12, TSPAN11, SLC6A15, ICAM2, VIPR1, C5AR2, LPAR1, GYPB

Set: ARL6IP5
